# type III transforming growth factor beta receptor binding (GO:0034714)

Organism: Rattus norvegicus
Source: miEAA, GO Annotations indirect mature

microRNAs (1):
- rno-miR-200a-3p
